Organism: Homo sapiens
Source: Enrichr library Rummagene kinases
Set type: gene sets mined from supplementary tables of open-access papers
Resource: https://rummagene.com/

Genes (45):
- LYL1 (LYL1 basic helix-loop-helix family member)
- MAP2K1 (mitogen-activated protein kinase kinase 1)
- MET (MET proto-oncogene, receptor tyrosine kinase)
- MAP1S (microtubule associated protein 1S)
- BEX3 (brain expressed X-linked 3)
- MPHOSPH8 (M-phase phosphoprotein 8)
- PDGFD (platelet derived growth factor D)
- KRT15 (keratin 15)
- IST1 (IST1 factor associated with ESCRT-III)
- PIM2 (Pim-2 proto-oncogene, serine/threonine kinase)
- NOD1 (nucleotide binding oligomerization domain containing 1)
- LHCGR (luteinizing hormone/choriogonadotropin receptor)
- KAT7 (lysine acetyltransferase 7)
- MMP9 (matrix metallopeptidase 9)
- ITPR2 (inositol 1,4,5-trisphosphate receptor type 2)
- IFT57 (intraflagellar transport 57)
- MTA3 (metastasis associated 1 family member 3)
- HSPBP1 (HSPA (Hsp70) binding protein 1)
- KLK5 (kallikrein related peptidase 5)
- ITPR3 (inositol 1,4,5-trisphosphate receptor type 3)
- NCAM1 (neural cell adhesion molecule 1)
- NEFL (neurofilament light chain)
- MAST1 (microtubule associated serine/threonine kinase 1)
- KCTD13 (potassium channel tetramerization domain containing 13)
- KRT8 (keratin 8)
- NCSTN (nicastrin)
- LTBP1 (latent transforming growth factor beta binding protein 1)
- LRR1 (leucine rich repeat protein 1)
- PIK3CB (phosphatidylinositol-4,5-bisphosphate 3-kinase catalytic subunit beta)
- INPP5D (inositol polyphosphate-5-phosphatase D)
- MMP14 (matrix metallopeptidase 14)
- PEX5 (peroxisomal biogenesis factor 5)
- KRT7 (keratin 7)
- NUDT1 (nudix hydrolase 1)
- MITF (melanocyte inducing transcription factor)
- PCID2 (PCI domain containing 2)
- KLHL8 (kelch like family member 8)
- NCAPD2 (non-SMC condensin I complex subunit D2)
- LZTS1 (leucine zipper tumor suppressor 1)
- MAPRE2 (microtubule associated protein RP/EB family member 2)
- HSPE1 (heat shock protein family E (Hsp10) member 1)
- IQCN (IQ motif containing N)
- MYO18A (myosin XVIIIA)
- NFYB (nuclear transcription factor Y subunit beta)
- MKI67 (marker of proliferation Ki-67)

Set: PMC4384327-12859 2014 432 MOESM6 ESM.pdf-39-PKN1 PKN1
Study: PMC4384327
